Phenotype: myocardium steatosis
Species: Rattus norvegicus
Database: Rat Genome Database, Mammalian Phenotype annotations
Description: an accumulation of fat deposits in the myocardium
Identifier: MP:0010535
Synonyms: myocardial steatosis
Parent terms: is a abnormal myocardium layer morphology

Genes whose perturbation gives this phenotype (1):
- Apoe (apolipoprotein E): PMID:28808185
